Organism: Homo sapiens
Source: Harmonizome dataset COSMIC Cell Line Gene Mutation Profiles
Set type: cell line
Association: gene-cell line associations by mutation of gene in cell line
Measurement: gene mutation by data aggregation

Genes (313):
ABCA2, ABCB6, ABI3, ACTBL2, ACVR1, ADAMTS8, ADAMTSL2, ADGRV1, ADRB2, AHCY, AK1, ALDH1L1, ALDH9A1, ANK1, ANKRD17, ANO4, APOBEC4, AQP7, ARAP3, ARHGAP33, ARHGEF11, ARHGEF9, ARNT, ARR3, ASIC5,
ASXL2, ATG16L2, ATIC, ATP11C, BAIAP3, BCAN, BCLAF1, BMPR1A, BRAT1, BRWD3, CACNA1D, CARS1, CCAR1, CD101, CELF4, CELSR1, CEP112, CEP152, CEP192, CFTR, CGNL1, CHAF1A, CHD9, CHM, CHRDL2,
CHTF18, CLCNKB, CLK3, CLTC, CLU, CMTM4, COL11A2, COL19A1, COL6A3, CREB5, CSDE1, CSNK1G2, CWH43, CYP2B6, DACH2, DACT1, DDB1, DGKH, DISP3, DMD, DMKN, DNAH11, DNAH6, DNAJB6, DPP6,
DRC2, EIF2A, ELF2, ENTPD8, ERCC6, FAM107B, FAM47A, FAT1, FBN3, FCHSD1, FGFR4, FRG1, FRG2B, FUT4, FZR1, G6PC3, GABRG3, GGT1, GLIS1, GLUD2, GNAS, GNE, GNL1, GPR141, GPR19,
GRIA1, GRIK1, GYS1, HBE1, HHLA1, HMCN1, HMGB4, HOXD3, HR, HTR7, IDH2, IFNA16, IKBIP, INHBE, INPP5J, INSYN2B, IQCN, IRX6, ITGA6, KAT6A, KCNJ10, KCNN3, KDM5A, KIF1A, KIF20B,
KIFBP, KIR3DL2, KLF10, KLHL22, KRT2, LENG8, LILRB1, LPP, LRRC4, LRRK2, LRRN1, LRSAM1, LTA4H, MAMDC4, MAN2A1, MAPK8IP1, MARCHF10, MARCHF7, MC4R, METTL9, MFN1, MICB, MMP2, MNX1, MOV10L1,
MROH7, MRPS31, MTHFR, MTMR3, MUC19, MUC4, MUC5AC, MUC5B, MYO1F, MYO3A, MYO3B, NCAN, NDUFB7, NEBL, NEK3, NEURL4, NFXL1, NGEF, NKAIN1, NME6, NR1D2, NR3C2, NTRK3, NUP210, OC90,
OGG1, OPA3, OR10G3, OR4C11, OR4N2, OR4X2, OR52K2, OR5AS1, P2RX1, P2RY6, PAK4, PCDHGA3, PCDHGC3, PDE4DIP, PHACTR1, PHF3, PIEZO2, PITHD1, PLCH1, PLEKHH3, PLXNA2, PPDPF, PRCD, PRDM6, PRKCB,
PRPF40B, PSG2, PTCHD4, PTGER4, PTGIS, PTPN6, PTPRB, PUM2, R3HDM1, RASAL2, RAX, RBMS1, ROGDI, RPF1, RPS4Y1, RRBP1, RTTN, SAMD10, SASH3, SCAP, SCN2A, SDK1, SDK2, SEC13, SENP5,
SERINC2, SERINC3, SFPQ, SFXN1, SHH, SIGLEC9, SIPA1, SLC35B3, SLC6A3, SLC9A2, SLC9A3, SMC3, SMC6, SNED1, SNX13, SOHLH1, SPAG17, SPATA31B1P, SPEG, SPTB, SPTBN5, SRRM2, SURF4, SYCP2, SYNE2,
TAF1L, TAF3, TAF6L, TBC1D10C, TBC1D5, TDRD6, TECTA, TENM2, TGM1, THSD7B, TMCC2, TMEM200C, TMEM225, TMEM37, TMEM59L, TNFSF15, TOX, TP53, TPSB2, TPTE, TRANK1, TRAP1, TRIM39, TSPAN8, TTC14,
TWF2, TYK2, UBA6, UBE2D4, ULK4, UNKL, UQCRC2, USP30, USP35, VAT1, VENTX, VGF, VPS13C, VPS13D, VTA1, VWA2, WDR33, WDR45, WDR87, XCR1, XIRP1, XPC, YLPM1, ZBTB8B, ZDBF2,
ZFAND1, ZKSCAN3, ZNF18, ZNF229, ZNF263, ZNF35, ZNF443, ZNF534, ZNF574, ZNF677, ZNF697, ZNF788P, ZNF827

Gene list: CS1
cell line derived from -666 (Catalogue of Somatic Mutations In Cancer)
